TBL1XR1 (TBL1X/Y related 1) (part 1 of 4)
Homo sapiens, GTRD 20.06

Method: at least one ChIP-seq meta-cluster of the factor in the promoter, -1000 to +100 bp from the transcription start site

Bound genes (9574):
A2M, A2M-AS1, AAAS, AADAC, AADACP1, AADAT, AAGAB, AAK1, AAMDC, AAMP, AAR2, AARS1, AARS2, AASDH, AATBC, ABALON, ABCA1, ABCA15P, ABCA17P, ABCA3, ABCA5, ABCA7, ABCA8, ABCB1, ABCB10,
ABCB8, ABCB9, ABCC10, ABCC3, ABCD1, ABCD4, ABCE1, ABCF2, ABCF3, ABCG1, ABHD11, ABHD12, ABHD13, ABHD14A, ABHD14A-ACY1, ABHD14B, ABHD16A, ABHD17A, ABHD17B, ABHD18, ABHD2, ABI2, ABITRAM, ABLIM1, ABR,
ABRAXAS2, ABT1, AC000035.1, AC002128.2, AC002310.2, AC002310.4, AC002470.1, AC004069.1, AC004233.1, AC004233.2, AC004803.1, AC004817.1, AC004832.4, AC004839.2, AC004895.1, AC004908.2, AC005224.1, AC005288.1, AC005332.1, AC005332.4, AC005342.1, AC005381.1, AC005523.1, AC005537.1, AC005614.1,
AC005696.1, AC005757.1, AC005828.3, AC005920.1, AC005972.1, AC005972.3, AC006213.2, AC006238.1, AC006483.2, AC006581.1, AC007029.1, AC007114.2, AC007663.3, AC007795.1, AC007881.2, AC007881.3, AC007950.2, AC008280.3, AC008438.2, AC008440.3, AC008443.4, AC008507.2, AC008572.1, AC008592.2, AC008667.4,
AC008686.1, AC008735.2, AC008738.1, AC008750.5, AC008764.6, AC008897.2, AC009065.7, AC009093.4, AC009118.2, AC009126.1, AC009127.1, AC009133.2, AC009133.4, AC009163.7, AC009269.5, AC009309.1, AC009720.1, AC009812.1, AC009961.1, AC010205.1, AC010273.2, AC010327.5, AC010333.3, AC010336.1, AC010336.2,
AC010445.1, AC010504.1, AC010654.1, AC010761.2, AC010761.5, AC010761.6, AC010883.1, AC011374.1, AC011445.2, AC011450.1, AC011455.1, AC011481.1, AC011498.1, AC011731.1, AC011815.1, AC011840.3, AC012313.7, AC012313.9, AC012615.1, AC012676.3, AC013394.1, AC013403.2, AC013546.1, AC013565.3, AC015795.1,
AC015802.4, AC015813.1, AC015912.3, AC016257.1, AC016405.2, AC016738.1, AC016773.1, AC017083.1, AC017100.1, AC017104.3, AC020765.2, AC020910.5, AC020931.1, AC021016.3, AC022098.4, AC022146.2, AC022182.1, AC022509.4, AC022726.1, AC022784.3, AC022784.6, AC023347.1, AC023389.1, AC023509.3, AC024267.3,
AC024267.6, AC025031.4, AC025262.1, AC025442.1, AC025766.1, AC026191.1, AC026202.2, AC026401.2, AC026691.1, AC026803.2, AC027279.2, AC027644.3, AC034102.3, AC034102.6, AC040904.1, AC044849.1, AC048341.2, AC051619.6, AC051619.8, AC064801.1, AC064807.3, AC067750.1, AC067930.1, AC067930.3, AC068205.2,
AC068473.5, AC068675.1, AC068724.1, AC068790.3, AC068831.6, AC069185.1, AC073046.1, AC073263.2, AC073283.2, AC073314.1, AC073896.4, AC074029.3, AC074032.1, AC074050.2, AC074286.1, AC078846.1, AC078850.2, AC078852.2, AC079171.1, AC079305.1, AC079305.3, AC080013.5, AC082651.4, AC083900.1, AC084018.1,
AC084018.2, AC084082.1, AC084125.1, AC084781.2, AC084864.1, AC084871.1, AC087190.2, AC087239.1, AC087521.3, AC087752.3, AC090527.3, AC090607.5, AC090844.2, AC091179.1, AC091271.1, AC091979.2, AC092117.1, AC092119.2, AC092119.3, AC092120.1, AC092171.4, AC092431.1, AC092720.1, AC092944.1, AC093249.2,
AC093424.1, AC093484.2, AC093503.1, AC093512.1, AC093732.1, AC093766.1, AC093904.1, AC096920.1, AC098934.4, AC099343.2, AC099508.1, AC099524.1, AC099541.1, AC100791.2, AC100830.2, AC100835.1, AC103591.3, AC103702.1, AC103876.1, AC103952.1, AC104123.1, AC104187.1, AC104389.2, AC104534.1, AC104662.2,
AC104695.4, AC106028.2, AC107294.1, AC107884.2, AC108134.2, AC108463.2, AC110769.2, AC111149.2, AC112219.2, AC112721.2, AC114401.1, AC114488.3, AC114489.1, AC114956.3, AC116025.2, AC116036.2, AC118553.1, AC120024.1, AC121761.2, AC123595.2, AC124276.1, AC124861.1, AC125494.1, AC125603.3, AC127002.2,
AC127024.2, AC132872.1, AC133065.1, AC133550.3, AC133552.5, AC134349.1, AC134682.1, AC134772.1, AC135048.3, AC135050.5, AC135178.4, AC137590.2, AC137630.3, AC137834.2, AC139530.1, AC142472.1, AC145207.7, AC145285.3, AC145285.6, AC211476.2, AC231533.1, AC233992.3, AC242426.2, AC242426.3, AC243585.2,
AC245014.3, AC245052.1, AC245140.2, AC254629.1, AC254633.1, ACAA1, ACAA2, ACACA, ACAD10, ACAD8, ACAD9, ACADM, ACADSB, ACADVL, ACAP3, ACBD3, ACBD4, ACBD5, ACCS, ACD, ACHE, ACIN1, ACKR3, ACLY, ACO2,
ACOT2, ACOT7, ACOX1, ACOX2, ACOX3, ACOXL-AS1, ACP1, ACP2, ACP5, ACP6, ACRBP, ACSF3, ACSL1, ACSL3, ACSL5, ACSL6, ACSM1, ACSM3, ACSS1, ACSS2, ACTA2, ACTB, ACTG1, ACTL6A, ACTL6B,
ACTMAP, ACTN4, ACTR1A, ACTR1B, ACTR2, ACTR3, ACTR3B, ACTR3C, ACTR6, ACTR8, ACVR1, ACY1, ACYP1, ACYP2, AD000671.3, ADAM11, ADAM15, ADAM22, ADAMTS3, ADAMTSL5, ADAP1, ADAP2, ADAR, ADARB1, ADAT1,
ADAT2, ADAT3, ADCK5, ADCY7, ADD1, ADD2, ADGRB3, ADGRD1, ADGRF3, ADGRG1, ADGRG3, ADGRL1, ADGRL1-AS1, ADH5, ADIPOR1, ADISSP, ADK, ADM, ADNP, ADNP2, ADO, ADORA2A, ADPGK, ADPRM, ADPRS,
ADRA1D, ADRM1, ADSL, ADSS1, ADSS2, AF127936.1, AF213884.3, AFDN, AFF1, AFF3, AFF4, AFF4-DT, AFG1L, AFG2A, AFG2B, AFG3L1P, AFG3L2, AFMID, AGAP1-IT1, AGAP3, AGBL2, AGBL5, AGBL5-AS1, AGFG1, AGGF1,
AGK, AGK-DT, AGMAT, AGO1, AGO2, AGO3, AGPAT1, AGPS, AGPS-DT, AGRN, AGT, AGTRAP, AHCTF1, AHCY, AHCYL1, AHCYL2, AHDC1, AHI1, AHI1-DT, AHNAK, AHSA1, AHSA2P, AHSG, AIDA, AIFM1,
AIFM2, AIG1, AIMP1, AIP, AIRIM, AJ003147.1, AJUBA, AK3, AK4, AK6, AKAP1, AKAP1-DT, AKAP10, AKAP17A, AKAP3, AKAP8, AKAP8L, AKAP9, AKIRIN1, AKIRIN2, AKNA, AKR1A1, AKR1B15, AKR1C1, AKR7A2,
AKT1S1, AKT2, AKTIP, AL008635.1, AL008718.2, AL020996.1, AL021878.2, AL023803.3, AL023806.1, AL031123.2, AL031432.3, AL031665.2, AL034428.1, AL034548.1, AL049780.2, AL050320.1, AL050403.2, AL078612.1, AL109614.1, AL109811.4, AL109976.1, AL121829.2, AL121845.4, AL121944.1, AL132857.1,
AL133551.1, AL135818.1, AL136141.1, AL136309.4, AL137060.3, AL137802.2, AL137856.1, AL138762.1, AL138831.2, AL138966.2, AL139099.4, AL139288.1, AL158211.3, AL158801.3, AL158817.1, AL158835.2, AL158847.1, AL160004.1, AL160291.1, AL161937.1, AL353708.1, AL353708.3, AL353801.3, AL354811.1, AL354892.1,
AL355076.2, AL355303.1, AL355310.3, AL356017.1, AL356310.1, AL356488.2, AL356652.1, AL357033.3, AL357314.1, AL358613.2, AL358933.1, AL359182.1, AL359636.1, AL359710.1, AL359711.2, AL360012.1, AL360268.1, AL365273.1, AL390066.1, AL390294.1, AL391863.2, AL392046.1, AL392086.1, AL442128.2, AL449266.1,
AL450468.2, AL451085.1, AL513165.1, AL513211.1, AL583722.2, AL589990.1, AL590787.1, AL596094.1, AL627171.1, AL645608.1, AL645939.4, AL645941.1, AL662844.4, AL683813.1, AL691403.2, AL691482.3, AL731577.1, AL732292.2, AL732314.6, AL807740.1, ALAD, ALAS1, ALDH18A1, ALDH1A2, ALDH3A2,
ALDH3B1, ALDH4A1, ALDH6A1, ALDOA, ALDOC, ALG1, ALG10, ALG10B, ALG11, ALG14, ALG1L1P, ALG2, ALG3, ALG5, ALKBH1, ALKBH2, ALKBH3, ALKBH3-AS1, ALKBH4, ALKBH5, ALKBH7, ALKBH8, ALMS1, ALOXE3, ALPK2,
ALS2, ALYREF, AMBP, AMBRA1, AMD1, AMDHD1, AMDHD2, AMER1, AMHR2, AMN1, AMN1-AS1, AMOTL2, AMPD2, AMPD3, AMT, AMZ2, AMZ2P1, ANAPC10, ANAPC11, ANAPC13, ANAPC16, ANAPC2, ANAPC5, ANG, ANGEL1,
ANGPTL8, ANK1, ANK2, ANKFY1, ANKIB1, ANKMY1, ANKMY2, ANKRA2, ANKRD1, ANKRD10, ANKRD11, ANKRD12, ANKRD13A, ANKRD13C, ANKRD13D, ANKRD16, ANKRD17, ANKRD17-DT, ANKRD2, ANKRD23, ANKRD24, ANKRD26, ANKRD37, ANKRD39, ANKRD40,
ANKRD42, ANKRD42-DT, ANKRD46, ANKRD54, ANKRD55, ANKRD55-AS1, ANKS1A, ANKS4B, ANO10, ANO6, ANO8, ANP32A, ANP32B, ANP32E, ANPEP, ANTKMT, ANXA11, ANXA2R, ANXA4, ANXA6, AOC2, AOC4P, AOPEP, AP000347.2, AP000355.1,
AP000547.3, AP000692.2, AP000769.2, AP000786.1, AP000936.1, AP000944.1, AP001062.2, AP001107.3, AP001107.5, AP001160.2, AP001160.3, AP001189.4, AP001189.5, AP001267.1, AP001267.4, AP001269.4, AP001363.2, AP001412.1, AP001432.1, AP001437.1, AP001469.3, AP001496.2, AP001880.2, AP002478.2, AP002856.3,
AP003068.1, AP003306.1, AP004609.1, AP004609.3, AP005131.2, AP005329.3, AP1G1, AP1M1, AP1S1, AP2A2, AP2B1, AP2S1, AP3B1, AP3M1, AP3S1, AP3S2, AP4B1, AP4E1, AP4M1, AP4S1, AP5M1, AP5Z1, APBA3, APBB1, APBB2,
APBB3, APC, APC2, APEH, APH1B, API5, APIP, APLF, APLP2, APMAP, APOA1, APOA2, APOB, APOBEC3B, APOBEC3C, APOBEC3D, APOBEC3H, APOBR, APOC3, APOL1, APOL2, APOL4, APOLD1, APOM, APP,
APP-DT, APPL2, APRT, APTX, AQP10, AQP6, AQP8, AQR, ARAP1, ARAP3, ARB2A, AREL1, ARF1, ARF3, ARF4, ARF6, ARFGAP1, ARFGAP2, ARFGEF2, ARFIP2, ARFRP1, ARG2, ARGLU1, ARHGAP1, ARHGAP11B-DT,
ARHGAP19, ARHGAP19-SLIT1, ARHGAP21, ARHGAP22, ARHGAP24, ARHGAP25, ARHGAP26, ARHGAP27, ARHGAP30, ARHGAP31-AS1, ARHGAP4, ARHGAP40, ARHGAP42, ARHGAP44, ARHGAP45, ARHGAP5, ARHGDIA, ARHGDIB, ARHGEF1, ARHGEF10L, ARHGEF12, ARHGEF16, ARHGEF17, ARHGEF19, ARHGEF2,
ARHGEF2-AS1, ARHGEF2-AS2, ARHGEF37, ARHGEF7, ARHGEF9, ARID1A, ARID1B, ARID2, ARID3A, ARID4A, ARID5A, ARID5B, ARIH1, ARIH2, ARK2N, ARL14EP, ARL14EPL, ARL15, ARL16, ARL2, ARL2-SNX15, ARL2BP, ARL4A, ARL4D, ARL5B,
ARL6IP1, ARL6IP4, ARL6IP6, ARL8B, ARMC1, ARMC12, ARMC5, ARMC7, ARMH3, ARMH4, ARNT, ARPC1A, ARPC2, ARPC3, ARPC5, ARPC5L, ARPP19, ARRB1, ARRDC2, ARRDC3, ARSB, ARSF, ART4, ARTN, ARV1,
ASAH1, ASAP1, ASB1, ASB16-AS1, ASB6, ASB8, ASCC1, ASCC2, ASF1A, ASF1B, ASGR1, ASGR2, ASH1L, ASIC1, ASIC4, ASNSD1, ASPH, ASPHD1, ASPSCR1, ASXL1, ASXL2, ATAD1, ATAD2, ATAD2B, ATAD3A,
ATAD3B, ATF1, ATF3, ATF4, ATF6, ATF6-DT, ATF7, ATF7-NPFF, ATF7IP, ATF7IP2, ATG101, ATG12, ATG14, ATG16L1, ATG16L2, ATG2A, ATG3, ATG4B, ATG4D, ATG5, ATG7, ATIC, ATL2, ATL3, ATM,
ATMIN, ATN1, ATP11A, ATP11B, ATP13A1, ATP13A3, ATP13A4, ATP1A1, ATP1B1, ATP1B3, ATP23, ATP2A2, ATP2A3, ATP2B1, ATP2B1-AS1, ATP2B4, ATP2C1, ATP5F1B, ATP5F1C, ATP5F1D, ATP5F1E, ATP5MC1, ATP5MC2, ATP5MC3, ATP5ME,
ATP5MF, ATP5MF-PTCD1, ATP5MG, ATP5MJ, ATP5PD, ATP5PF, ATP6AP2, ATP6V0A1, ATP6V0B, ATP6V0E1, ATP6V0E2, ATP6V0E2-AS1, ATP6V1E2, ATP6V1FP1, ATP6V1G1, ATP6V1G2, ATP6V1G2-DDX39B, ATP6V1H, ATP7A, ATP7B, ATP8A1, ATP8A2, ATP8B1-AS1, ATP8B3, ATP9B,
ATPAF1, ATR, ATRN, ATXN1, ATXN1L, ATXN2, ATXN2L, ATXN7L2, ATXN7L3, ATXN7L3B, AUP1, AURKA, AURKAIP1, AURKB, AUTS2, AVPI1, AXDND1, AXIN2, AXL, AZI2, AZIN1, B2M, B3GALNT2, B3GALT4, B3GALT9,
B3GAT3, B3GLCT, B4GALT1, B4GALT3, B4GALT6, B4GALT7, B4GAT1, B4GAT1-DT, B9D2, BABAM1, BABAM2, BACC1, BAG2, BAG3, BAG5, BAG6, BAIAP2, BAIAP2-DT, BAK1, BAMBI, BANF1, BANK1, BANP, BAP1, BASP1,
BATF, BATF2, BATF3, BAX, BAZ1A-AS1, BAZ1B, BAZ2A, BAZ2B, BBC3, BBIP1, BBLN, BBOX1, BBS1, BBS2, BBS4, BCAN-AS2, BCAP29, BCAP31, BCAR1, BCAR3, BCAS2, BCAT1, BCAT2, BCCIP, BCDIN3D-AS1,
BCKDK, BCL10, BCL11A, BCL2, BCL2A1, BCL2L1, BCL2L11, BCL2L13, BCL2L2, BCL2L2-PABPN1, BCL3, BCL6, BCL6B, BCL7B, BCL9, BCL9L, BCO2, BCORL1, BCR, BCRP2, BCRP8, BCS1L, BCYRN1, BDH1, BDP1,
BECN1, BEND6, BEST1, BET1, BET1L, BFAR, BFSP2, BHLHA15, BHLHE40, BHLHE40-AS1, BICD2, BICRAL, BIN1, BIN2, BIN3, BIRC2, BIRC5, BIRC6, BIVM, BLCAP, BLM, BLMH, BLOC1S1, BLOC1S5, BLOC1S5-TXNDC5,
BLOC1S6, BLTP1, BLTP3B, BLTP3B-DT, BLVRB, BMAL1, BMERB1, BMF, BMPR1A, BMS1, BMS1P4, BMS1P4-AGAP5, BNIP1, BNIP2, BNIP3L, BOD1, BOD1L1, BOLA1, BOLA3, BOLA3-DT, BORCS5, BORCS7, BORCS8, BPHL, BPNT1,
BPNT2, BPTF, BRAF, BRCA1, BRD10, BRD2, BRD3OS, BRD7, BRD8, BRD9, BRF2, BRI3, BRICD5, BRIX1, BRK1, BRMS1, BRMS1L, BROX, BRPF1, BRPF3, BRSK2, BSDC1, BSG, BTAF1, BTBD1,
BTBD10, BTBD19, BTBD9, BTF3L4, BTG1, BTG2, BTG2-DT, BTG3-AS1, BTK, BTN3A2, BTNL12P, BTRC, BUB1, BUB1B, BUB3, BUD13, BUD13-DT, BUD23, BUD31, BX284668.6, BX539320.1, BYSL, BZW1, BZW2, C10orf143,
C10orf88, C11orf21, C11orf58, C11orf65, C11orf68, C11orf71, C11orf91, C11orf98, C12orf42, C12orf43, C12orf57, C12orf76, C14orf93, C15orf40, C15orf61, C16orf86, C17orf75, C19orf12, C19orf38, C19orf44, C19orf47, C19orf48P, C19orf53, C1D, C1orf105,
C1orf122, C1orf159, C1orf174, C1orf216, C1orf35, C1orf50, C1orf74, C1QBP, C1QL4, C1QTNF1-AS1, C1QTNF6, C1RL, C1RL-AS1, C2, C20orf203, C20orf96, C21orf58, C21orf91, C22orf23, C2CD3, C2CD5, C2orf42, C2orf68, C2orf76, C2orf92,
C3, C3orf86P, C4BPB, C4orf33, C4orf36, C4orf46, C5AR1, C5orf15, C5orf22, C5orf47, C6orf120, C6orf52, C6orf62, C6orf89, C7orf57, C8B, C8G, C8orf33, C8orf44, C8orf76, C9, C9orf163, C9orf43, C9orf72, C9orf78,
C9orf85, CA1, CA11, CA5A, CA8, CAB39, CABIN1, CABLES1, CACNA1A, CACNA2D4, CACNB3, CACTIN, CACYBP, CALCOCO1, CALCOCO2, CALM1, CALM2, CALM3, CALML4, CALR, CALR3, CAMK1, CAMK1D, CAMK2D, CAMK2N1,
CAMLG, CAMTA1, CAND1, CANT1, CANX, CAP1, CAPG, CAPN1, CAPN1-AS1, CAPN10, CAPN10-DT, CAPN15, CAPN7, CAPNS1, CAPRIN1, CAPS2, CAPZA1, CAPZA2, CARD19, CARD8, CARF, CARHSP1, CARHSP1-DT, CARM1, CARS1,
CARS2, CASC11, CASC2, CASC3, CASKIN2, CASP10, CASP6, CASP8, CASP9, CASS4, CAST, CASTOR1, CASTOR3P, CASZ1, CAT, CATIP, CATSPER2P1, CATSPERD, CATSPERG, CAV2-DT, CBFA2T3, CBFB, CBL, CBLB, CBLL1,
CBLN3, CBR4, CBX1, CBX3, CBX3P2, CBX4, CBX5, CBX6, CBX8, CC2D1B, CCAR1, CCAR2, CCDC106, CCDC107, CCDC116, CCDC117, CCDC12, CCDC121, CCDC124, CCDC125, CCDC127, CCDC137, CCDC137P1, CCDC142, CCDC146,
CCDC150, CCDC157, CCDC159, CCDC162P, CCDC163, CCDC167, CCDC170, CCDC174, CCDC18, CCDC191, CCDC22, CCDC24, CCDC25, CCDC28A, CCDC28A-AS1, CCDC28B, CCDC34, CCDC38, CCDC39-AS1, CCDC40, CCDC43, CCDC47, CCDC51, CCDC57, CCDC59,
CCDC6, CCDC69, CCDC71, CCDC71L, CCDC77, CCDC83, CCDC86, CCDC88A, CCDC88B, CCDC88C, CCDC9, CCDC90B, CCDC97, CCL15, CCL16, CCL20, CCL22, CCL24, CCL3, CCL3-AS1, CCN2, CCNA2, CCNC, CCND1, CCND3,
CCNDBP1, CCNE2, CCNG1, CCNH, CCNI, CCNJL, CCNK, CCNL1, CCNL2, CCNT1, CCNYL1, CCNYL7, CCP110, CCPG1, CCR1, CCR5AS, CCRL2, CCS, CCT3, CCT4, CCT6B, CCT7, CCT8, CCZ1B, CCZ1P1,
CD164, CD276, CD2AP, CD300A, CD300LG, CD36, CD37, CD44, CD47, CD53, CD55, CD59, CD63, CD63-AS1, CD68, CD69, CD70, CD79A, CD79B, CD82, CD8A, CD99, CDADC1, CDC123, CDC14A,
CDC14B, CDC20, CDC20-DT, CDC23, CDC25B, CDC25C, CDC26, CDC37, CDC37L1, CDC37L1-DT, CDC40, CDC42, CDC42EP1, CDC42EP4, CDC42SE1, CDC45, CDC50A, CDC5L, CDC6, CDC73, CDCA3, CDCA5, CDCA7, CDCA7L, CDCA8,
CDH13-AS2, CDH15, CDH24, CDIN1, CDIP1, CDIPT, CDIPTOSP, CDK11A, CDK11B, CDK12, CDK13, CDK16, CDK17, CDK19, CDK2AP2, CDK4, CDK5, CDK5RAP1, CDK5RAP2, CDK5RAP3, CDK6, CDK6-AS1, CDK7, CDK8, CDK9,
CDKAL1, CDKL1, CDKL3, CDKL4, CDKN1A, CDKN1B, CDKN1C, CDKN2AIP, CDKN2C, CDKN2D, CDKN3, CDNF, CDON, CDPF1, CDR2, CDR2-DT, CDRT15P3, CDS2, CDV3, CDYL, CEACAM1, CEBPA, CEBPA-DT, CEBPB, CEBPB-AS1,
CEBPZOS, CELF1, CELSR1, CEMIP2, CENATAC, CENPA, CENPB, CENPBD1P, CENPC, CENPE, CENPF, CENPK, CENPL, CENPO, CENPP, CENPQ, CENPS, CENPS-CORT, CENPT, CENPU, CENPW, CEP120, CEP128, CEP135, CEP152,
CEP170, CEP19, CEP290, CEP295, CEP350, CEP41, CEP43, CEP57, CEP57L1, CEP63, CEP68, CEP70, CEP76, CEP83, CEP83-DT, CEP95, CERCAM, CERS4, CERT1, CES1, CES2, CETN3, CETN3-AS1, CFAP161, CFAP20,
CFAP221, CFAP251, CFAP263, CFAP276, CFAP298, CFAP298-TCP10L, CFAP410, CFAP418, CFAP43, CFAP52, CFAP54, CFAP57, CFAP61, CFAP65, CFAP65-AS1, CFAP68, CFAP69, CFAP74, CFAP90, CFAP96, CFAP99, CFB, CFDP1, CFL1, CFL1P1,
CFL2, CFLAR, CFLAR-AS1, CGB2, CGGBP1, CGN, CGRRF1, CHAF1A, CHAMP1, CHCHD1, CHCHD10, CHCHD2, CHCHD2P1, CHCHD3, CHCHD4, CHCHD7, CHCT1, CHD1, CHD1L, CHD2, CHD3, CHD8, CHD9, CHDH, CHEK2,
CHERP, CHFR, CHIC2, CHID1, CHILL1, CHIT1, CHKB, CHKB-DT, CHLSN, CHMP1A, CHMP1B, CHMP2A, CHMP3, CHMP4A, CHMP4B, CHMP6, CHMP7, CHN2, CHORDC1, CHP1, CHPF, CHPT1, CHRAC1, CHRNA5, CHST12,
CHST13, CHST15, CHTF8, CIAO1, CIAO2A, CIAO2B, CIAO3, CIAPIN1, CIB2, CIC, CIDECP1, CIITA, CILK1, CILP, CIMIP2C, CIMIP5, CIPC, CIRBP, CIRSR, CISD1, CISD3, CISH, CITED2, CITED4, CIZ1,
CKAP5, CKLF, CKLF-CMTM1, CKMT2-AS1, CKS1B, CKS2, CLASP1, CLASP2, CLCC1, CLCN3, CLCN6, CLCN7, CLDN1, CLDN14, CLDN14-AS1, CLDN16, CLDN6, CLDN7, CLDND1, CLEC16A, CLEC17A, CLEC2D, CLEC7A, CLHC1, CLIC1,
CLIC2, CLIC4, CLIC5, CLINT1, CLIP1, CLK1, CLK3, CLK4, CLN3, CLN5, CLN6, CLN8, CLN8-AS1, CLNS1A, CLOCK, CLP1, CLPB, CLPP, CLPTM1, CLPTM1L, CLPX, CLSTN3, CLTB, CLTC, CLU,
CLUH, CLUL1, CMC2, CMTM3, CMTR1, CNBD2, CNBP, CNIH2, CNIH4, CNN3, CNNM2, CNNM4, CNOT1, CNOT10, CNOT11, CNOT12, CNOT2, CNOT4, CNOT6, CNOT6L, CNOT7, CNOT8, CNOT9, CNPPD1, CNPY4,
CNST, CNTD1, CNTRL, COA1, COA3, COA5, COA6, COA6-AS1, COA8, COASY, COBLL1, COG1, COG2, COG3, COG4, COG5, COG7, COG8, COIL, COL16A1, COL18A1-AS2, COL1A1, COL27A1, COL4A2, COL6A4P1,
COL9A2, COL9A3, COLEC11, COLGALT1, COMMD1, COMMD10, COMMD2, COMMD4, COMMD5, COMMD9, COMT, COMTD1, COPA, COPB1, COPE, COPG1, COPS2, COPS3, COPS4, COPS5, COPS6, COPS7A, COPS7B, COPS8, COPS8-DT,
COPS9, COPZ1, COQ3, COQ4, COQ5, COQ7, COQ7-DT, COQ8A, COQ8B, COQ9, CORO1C, CORO6, CORO7, CORO7-PAM16, COX10, COX10-DT, COX11, COX14, COX16, COX17, COX18, COX19, COX20, COX4I1, COX5A,
COX7A2, COX7A2L, COX7B, COX7C, COX7CP3, COX8A, COXFA4, CP, CPAMD8, CPAP, CPB2-AS1, CPE, CPEB2, CPEB2-DT, CPEB3, CPEB4, CPED1, CPLANE2, CPNE1, CPNE8, CPOX, CPPED1, CPQ, CPSF1, CPSF2,
CPSF3, CPSF4, CR559946.1, CRACR2A, CRACR2B, CRADD, CRBN, CRCP, CREB1, CREB3, CREB3L3, CREB3L4, CREBBP, CREBL2, CREBRF, CREBZF, CRELD1, CRELD2, CREM, CRIM1, CRIM1-DT, CRIP1, CRIPT, CRK, CRKL,
CRLF2, CRLF3, CRLS1, CRNKL1, CROCCP2, CRPPA-AS1, CRTC1, CRTC2, CRTC3-AS1, CRY2, CRYBB2P1, CRYM, CRYZ, CRYZL2P-SEC16B, CS, CSAD, CSAG1, CSAG4, CSF2RB, CSGALNACT2, CSGALNACT2-DT, CSK, CSKMT, CSMD1, CSNK1A1,
CSNK1D, CSNK1G1, CSNK1G2, CSNK2B, CSPP1, CSRNP1, CSRNP2, CSRP1, CSRP1-AS1, CST3, CST5, CST9, CSTB, CSTF1, CSTF2T, CSTF3, CSTF3-DT, CSTPP1, CT70, CTBP1-DT, CTCF, CTCFL, CTDNEP1, CTDP1, CTDP1-DT,
CTDSP1, CTDSP2, CTDSPL2, CTF1, CTNNB1, CTNND1, CTNS, CTR9, CTSA, CTSB, CTSH, CTSZ, CTTN, CTTNBP2, CTU1, CTU2, CUEDC1, CUEDC2, CUL2, CUL4A, CUL4B, CUL5, CUL7, CUL9, CUTA,
CUX1, CWC15, CWC25, CWC27, CWF19L1, CXCL2, CXCR3, CXXC4, CXXC4-AS1, CYB561, CYB561A3, CYB561D1, CYB561D2, CYB5A, CYB5D2, CYB5R4, CYBA, CYBC1, CYC1, CYCS, CYLD, CYP1A1, CYP20A1, CYP2E1, CYP3A43,
CYP3A5, CYP46A1, CYP4V2, CYP51A1-AS1, CYREN, CYTH1, CYTH4, D2HGDH, DAAM1, DAB1, DAB2, DAG1, DAGLA, DAGLB, DALRD3, DANCR, DAP3, DAPK2, DAPK3, DARS2, DAZAP1, DAZAP2, DBF4, DBI, DBNL,
DBP, DBR1, DCAF1, DCAF11, DCAF13, DCAF16, DCAF17, DCAF5, DCAF6, DCAF7, DCAKD, DCBLD2, DCDC1, DCK, DCLRE1B, DCLRE1C, DCP1A, DCP1B, DCP2, DCPH1, DCTD, DCTN1, DCTN2, DCTN5, DCTN6,
DCTN6-DT, DCTPP1, DCUN1D2, DCUN1D3, DCUN1D4, DCUN1D5, DCXR, DCXR-DT, DDA1, DDAH2, DDB2, DDHD1, DDHD1-DT, DDI2, DDIT3, DDIT4, DDOST, DDX1, DDX10, DDX11L10, DDX18, DDX19A, DDX19A-DT, DDX19B, DDX21,
DDX23, DDX25, DDX31, DDX39A, DDX3X, DDX3Y, DDX41, DDX42, DDX46, DDX47, DDX49, DDX5, DDX51, DDX55, DDX59, DDX59-AS1, DDX6, DEAF1, DECR1, DECR2, DEDD, DEF6, DEF8, DEK, DENND10,
DENND11, DENND1B, DENND1C, DENND2B, DENND2D, DENND3, DENND3-AS1, DENND4A, DENND4B, DENND4C, DENND6A, DENND6A-DT, DENR, DEPDC1B, DEPDC5, DEPP1, DERA, DERL2, DESI1, DESI2, DET1, DFFA, DGAT1, DGAT2, DGCR6L,
DGCR8, DGKA, DGKD, DGKZ, DGLUCY, DGUOK, DGUOK-AS1, DHCR24, DHDDS, DHFR2, DHH-AS1, DHODH, DHPS, DHRS1, DHRS12, DHRS13, DHRS4-AS1, DHTKD1, DHX15, DHX16, DHX29, DHX30, DHX33, DHX34, DHX35,
DHX36, DHX40, DHX57, DHX8, DHX9, DIABLO, DIAPH1, DIAPH1-AS1, DICER1, DICER1-AS1, DIDO1, DIP2B, DIPK1A, DIPK2A, DIS3L2, DISC1, DKK1, DKKL1, DLAT, DLC1, DLD, DLEU2, DLG1, DLG1-AS1, DLG4,
DLGAP1-AS6, DLGAP4, DLGAP4-AS1, DLL1, DLL4, DLST, DLX2, DLX2-DT, DMAC2L, DMAP1, DMBX1, DMD, DMGDH, DMTF1, DMTF1-AS1, DMWD, DMXL2, DNAAF1, DNAAF10, DNAAF11, DNAAF19, DNAAF3, DNAAF3-AS1, DNAAF4, DNAAF4-CCPG1,
DNAAF5, DNAAF9, DNAH14, DNAH17, DNAH7, DNAI1, DNAI4, DNAI7, DNAJA1, DNAJA2, DNAJA2-DT, DNAJA3, DNAJB1, DNAJB11, DNAJB12, DNAJB2, DNAJB4, DNAJB6, DNAJB9, DNAJC11, DNAJC13, DNAJC14, DNAJC16, DNAJC18, DNAJC19,
DNAJC2, DNAJC24, DNAJC25, DNAJC25-GNG10, DNAJC27, DNAJC27-AS1, DNAJC30, DNAJC4, DNAJC9, DNAJC9-AS1, DNALI1, DNASE1, DNHD1, DNLZ, DNM1, DNM1L, DNM2, DNMT3A, DNMT3B, DNPEP, DNPEP-AS1, DNPH1, DNTTIP1, DNTTIP2, DOC2A,
DOCK11, DOCK2, DOCK4, DOCK6, DOCK8, DOHH, DOK1, DOK3, DOK4, DOLK, DOP1A, DOT1L, DPCD, DPF1, DPF2, DPH1, DPH3, DPH5, DPH5-DT, DPH6, DPH6-DT, DPH7, DPM1, DPM2, DPM3,
DPP4, DPP6, DPP8, DPP9, DPY19L1, DPY19L3, DPY19L3-DT, DPY19L4, DR1, DRAM2, DRAP1, DRC10, DRC12, DRC3, DRG1, DRG2, DROSHA, DSCR4, DSCR8, DSCR9, DSP, DSP-AS1, DST, DSTYK, DTD2,
DTL, DTWD1, DTX3L, DTX4, DTYMK, DUS1L, DUS2, DUS3L, DUS4L, DUSP1, DUSP10, DUSP11, DUSP12, DUSP13B, DUSP14, DUSP16, DUSP2, DUSP22, DUSP28, DUSP3, DUSP4, DUSP5, DUSP9, DVL2, DXO,
DYM, DYNC1H1, DYNC1I2, DYNC1LI2, DYNC1LI2-DT, DYNC2H1, DYNC2I1, DYNC2I2, DYNC2LI1, DYNLL1, DYNLL2, DYNLL2-DT, DYNLRB2, DYNLT2, DYNLT2B, DYNLT3, DYRK1A, DYRK1B, DYSF, DZANK1, E2F2, E2F3, E2F4, E2F6, E4F1,
EAPP, EARS2, EBAG9, EBI3, EBNA1BP2, ECD, ECE1, ECE1-AS1, ECE2, ECH1, ECI1, ECI2, ECI2-DT, ECM1, ECSIT, ECT2, EDC3, EDC4, EDEM1, EDEM2, EDF1, EDRF1, EDRF1-DT, EEA1, EEF1A1,
EEF1A1P23, EEF1AKMT1, EEF1AKMT2, EEF1AKMT3, EEF1B2, EEF1D, EEF1E1, EEF1G, EEF2, EEF2K, EEFSEC, EEIG1, EEPD1, EFCAB14, EFCAB7, EFHB, EFHC1, EFHD1, EFL1, EFNA1, EFNA3, EFNA4, EFNA4-EFNA3, EFNA5, EFTUD2,
EGFL7, EGLN2, EGLN3, EGOT, EGR1, EGR3, EGR4, EHBP1, EHBP1L1, EHD1, EHD4, EHMT1, EI24, EID2B, EIF1, EIF1AD, EIF1B, EIF2A, EIF2AK1, EIF2AK2, EIF2AK4, EIF2B1, EIF2B3, EIF2B4, EIF2B5,
EIF2D, EIF2S2, EIF2S3, EIF3F, EIF3G, EIF3H, EIF3J, EIF3J-DT, EIF3L, EIF3M, EIF4A1, EIF4A2, EIF4E, EIF4E2, EIF4EBP2, EIF4ENIF1, EIF4G2, EIF4H, EIF5, EIF5B, EIF6, EIPR1, ELAPOR1, ELAVL1, ELF1,
ELF3, ELF4, ELK4, ELL, ELL2, ELL3, ELMO1, ELMOD3, ELN-AS1, ELOA, ELOA-AS1, ELOB, ELOC, ELOVL1, ELOVL2, ELOVL2-AS1, ELOVL5, ELOVL6, ELP1, ELP2, ELP3, ELP5, ELP6, EMC1, EMC1-AS1,
EMC10, EMC3, EMC4, EMC6, EMC7, EMC8, EMC9, EMD, EME1, EME2, EMG1, EMG1-1, EML2, EML6, ENC1, ENDOV, ENKD1, ENKUR, ENO1, ENO3, ENOPH1, ENPP3, ENSA, ENSG00000004866, ENSG00000064489,
ENSG00000100101, ENSG00000105793, ENSG00000105889, ENSG00000111850, ENSG00000115239, ENSG00000120709, ENSG00000122043, ENSG00000124224, ENSG00000124593, ENSG00000130703, ENSG00000133961, ENSG00000139323, ENSG00000140650, ENSG00000141858, ENSG00000141979, ENSG00000142539, ENSG00000144455, ENSG00000145075, ENSG00000151327, ENSG00000154874, ENSG00000156273, ENSG00000158169, ENSG00000159216, ENSG00000163156, ENSG00000164053
